# protein methyltransferase activity

Organism: Xenopus tropicalis
Source: Gene Ontology annotations
Aspect: molecular function
Evidence codes: IBA biological aspect of ancestor; IEA electronic annotation; ISS sequence or structural similarity

Catalysis of the transfer of a methyl group (CH3-) to a protein.

Genes annotated directly (6):
- hemk2 (HemK methyltransferase 2, ETF1 glutamine and histone H4 lysine): enables, IBA
- mettl21c (methyltransferase 21C, AARS1 lysine): enables, IBA
- mettl21e (methyltransferase like 21E): enables, IBA
- mettl22 (methyltransferase 22, Kin17 lysine): enables, IEA; IBA
- ntmt1 (N-terminal Xaa-Pro-Lys N-methyltransferase 1): enables, ISS; IEA
- prmt1 (protein arginine methyltransferase 1): enables, ISS

Genes annotated directly: enables, IEA (5):
hemk1, LOC116407067, setd3, ntmt2, LOC100145493

Further genes annotated to more specific terms (71):
- eef1akmt4 (EEF1A lysine methyltransferase 4)
- icmt (isoprenylcysteine carboxyl methyltransferase)
- antkmt (adenine nucleotide translocase lysine methyltransferase)
- dot1l (DOT1-like histone H3K79 methyltransferase)
- nsd2 (nuclear receptor binding SET domain protein 2)
- prmt7 (protein arginine methyltransferase 7)
- kmt2d (lysine methyltransferase 2D)
- fbl (fibrillarin)
- XB5913776 (provisional ortholog of ATP synthase c subunit lysine N-methyltransferase)
- LOC116406437 (SET and MYND domain-containing protein 5-like)
- smyd2 (SET and MYND domain containing 2)
- mettl21a (methyltransferase 21A, HSPA lysine)
- vcpkmt (valosin containing protein lysine methyltransferase)
- setmar (SET domain and mariner transposase fusion gene)
- carm1l (coactivator associated arginine methyltransferase 1 like)
- ezh2 (enhancer of zeste 2 polycomb repressive complex 2 subunit)
- prdm2 (PR domain containing 2, with ZNF domain)
- prmt5 (protein arginine methyltransferase 5)
- prdm6 (PR domain 6)
- mettl23 (methyltransferase 23, arginine)
- smyd5 (SMYD family member 5)
- eef2kmt (eukaryotic elongation factor 2 lysine methyltransferase)
- kmt5a (lysine methyltransferase 5A)
- smyd3 (SET and MYND domain containing 3)
- kmt5b (lysine methyltransferase 5B)
- dcph1 (damage control phosphatase 1)
- setd2 (SET domain containing 2)
- smyd1 (SET and MYND domain containing 1)
- etfbkmt (electron transfer flavoprotein subunit beta lysine methyltransferase)
- setd1a (SET domain containing 1A)
- ezh1 (enhancer of zeste 1 polycomb repressive complex 2 subunit)
- prmt9 (protein arginine methyltransferase 9)
- suv39h1 (suppressor of variegation 3-9 homolog 1)
- ehmt2 (euchromatic histone-lysine N-methyltransferase 2)
- ndufaf7 (NADH:ubiquinone oxidoreductase complex assembly factor 7)
- dph5 (diphthamide biosynthesis 5)
- atpsckmt (ATP synthase c subunit lysine N-methyltransferase)
- XB5997770 (uncharacterized XB5997770)
- setd7 (SET domain containing (lysine methyltransferase) 7)
- kmt2b (lysine methyltransferase 2B)
- setdb2 (SET domain bifurcated 2)
- pcmt1 (protein-L-isoaspartate (D-aspartate) O-methyltransferase)
- kmt2a (lysine methyltransferase 2A)
- ash1l (ash1 (absent, small, or homeotic)-like)
- ehmt1 (euchromatic histone-lysine N-methyltransferase 1)
- nsd1 (nuclear receptor binding SET domain protein 1)
- setd1b (SET domain containing 1B)
- mettl13 (methyltransferase 13, eEF1A N-terminus and K55)
- prmt6 (protein arginine methyltransferase 6)
- carm1 (coactivator associated arginine methyltransferase 1)
- camkmt (calmodulin-lysine N-methyltransferase)
- pcmtd2 (protein-L-isoaspartate (D-aspartate) O-methyltransferase domain containing 2)
- lcmt1 (leucine carboxyl methyltransferase 1)
- prmt2 (protein arginine methyltransferase 2)
- LOC100496633
- setd6 (SET domain containing 6)
- kmt2c (lysine methyltransferase 2C)
- kmt5c (lysine (K)-specific methyltransferase 5C)
- eef1akmt2 (EEF1A lysine methyltransferase 2)
- nsd3 (nuclear receptor binding SET domain protein 3)
- setdb1 (SET domain bifurcated 1)
- prmt3 (protein arginine methyltransferase 3)
- mgmt (O-6-methylguanine-DNA methyltransferase)
- eef1akmt3 (EEF1A lysine methyltransferase 3)
- mettl18 (methyltransferase 18, RPL3 N3(tau)-histidine)
- setd4 (SET domain containing 4)
- pcmtd1 (protein-L-isoaspartate (D-aspartate) O-methyltransferase domain containing 1)
- suv39h2 (suppressor of variegation 3-9 homolog 2)
- mettl9 (methyltransferase 9, His-X-His N1(pi)-histidine)
- eef1akmt1 (EEF1A lysine methyltransferase 1)
- prmt8 (protein arginine methyltransferase 8)

Identifier: GO:0008276
Synonyms: protein methylase activity
Parent terms: is a methyltransferase activity; is a catalytic activity, acting on a protein
Child terms with annotated genes: methylated-DNA-[protein]-cysteine S-methyltransferase activity (1); protein-arginine N-methyltransferase activity (12); protein-lysine N-methyltransferase activity (47); protein-L-histidine N-tele-methyltransferase activity (2); protein-glutamine N-methyltransferase activity (3); histone methyltransferase activity (47); protein carboxyl O-methyltransferase activity (7); N-terminal protein N-methyltransferase activity (4); protein-L-histidine N-pros-methyltransferase activity (1); diphthine methyl ester synthase activity (1)
